Transcription factor: ZBTB34 (zinc finger and BTB domain containing 34)
Species: Homo sapiens
Database: ChEA3 tissue library, innate immunity
Content: genes co-expressed with the factor in samples of this tissue

Co-expressed genes (300):
NUFIP2, ATP7A, PIKFYVE, ARFGEF2, IQGAP1, SOS2, FAM91A1, STRN, USP32, ASXL2, TRAPPC8, GPATCH2L, SYNJ1, DNAJC13, TRAPPC10, TRIP12, TACC1, DMXL1, ZSWIM6, BMP2K, RNF169, ZDHHC20, TRPM7, CHM, SCYL2,
ACAP2, HIPK3, WAPL, ZFP91, CAB39, ARFGEF1, AGO4, PPFIA1, SP3, SLK, DOCK11, LCORL, SMCR8, CLTC, OSBPL8, CPEB4, SNX13, PDPK1, ATG2B, MFAP3, ATP10D, MON2, FGD6, ATXN1L, ADAM10,
SLC25A24, MED23, EFR3A, WDR26, SEL1L, RASA1, WASHC4, WASHC5, WDFY3, CBL, UBR3, SLAIN2, MYSM1, ITPRID2, VPS54, RNF111, PIK3C2A, UHMK1, RANBP2, STT3B, SLC9A6, ATP11B, NOTCH2, RIC1, CNOT1,
EDEM3, GPBP1L1, EFCAB14, FAM13B, MAN2A1, MAPK1, OSBPL11, PPIP5K2, TGFBRAP1, GNS, UBN1, CD46, HECA, HECTD1, RAD23B, PRDM4, MYO5A, ITCH, SPTY2D1, ZZEF1, DDX3X, BIRC6, SOCS6, DMXL2, SF3B1,
AC084219.2, MAN1A1, WDR44, HEATR5A, TMED5, GNPTAB, FBXL3, TNKS2, NCOA2, DENND4C, BTBD1, YOD1, ROCK1, IQGAP2, AFF1, KLHL2, STAM, ADIPOR2, LPIN2, GAPVD1, AHNAK, WNK1, DICER1, RANBP9, PAK2,
MED13, TGOLN2, ZEB2, WAC, RGPD8, CERT1, MORC3, GNA13, LMBRD2, KIF13A, KLF11, PBRM1, CEP350, WDR7, CDC50A, PPP4R3B, SPTLC1, SP1, RAPGEF6, MAP3K2, GABPA, USP9X, INO80, RELCH, BLTP3A,
NEK7, PIGCP1, ITPR2, AL109923.1, PRRC1, TGFBR1, MANEA, CD164, PLEKHA2, ANO6, TGFBR2, FGD4, NRIP1, FAM13A, ELF1, HIPK1, CCDC93, CHUK, CYFIP1, ZFYVE16, TRAPPC11, LAMP2, LTN1, SLC6A6, TUT7,
CCDC88A, UBR2, FCHO2, ZBTB40, FRYL, RASSF3, RCOR1, MAP3K1, DPP8, FBXO28, RB1, CCSAP, TRIP11, FEM1B, GALNT1, NCKAP1L, SEPTIN10, FRMD4B, BICRAL, CEP192, WWP1, TMEM164, KLF13, FOXN3, IDH1,
FAR1, FNIP1, MCFD2, PLEKHB2, AKAP10, SEC24D, THAP12, MOB1A, EPC2, SNX18, HOOK3, SETX, TMED7, OSBPL1A, STAG1, SLC2A13, NRP1, TMX2P1, AREL1, PHF8, KHNYN, HELZ, PTBP3, NCOA4, TAB2,
SNRK, UBQLN1, EXOC1, C6orf120, RAB3GAP2, RP11-177C12.1, VPS8, USP37, USP34, TLR4, FNDC3A, DAB2, SNX14, MITF, CDV3, ANKRD17, DNAAF9, SIRT1, APLP2, SOCS4, VPS50, AP4E1, TRPS1, RALGAPB, HSD17B4,
STAM2, RLIM, MTR, USP38, ERCC6L2, UBR5, MAP2K4, DIP2B, SEC23A, DOCK2, SEPSECS, CRYBG3, PLCL2, FBXL14, ZBTB1, BNIP2, PIK3CA, GPR79P, GALC, MBP, STXBP5, UTRN, BLTP3B, VPS13C, NIN,
ASAH1, SPOPL, MLLT10, SOCS5, TASOR, FMN1, PANK3, CSGALNACT2, ARHGAP26, ATM, LNPEP, SCAF11, SKIC3, MBNL2, CDK13, EP300, ADAM9, MAGT1, TLN1, ASB7, TET3, CD84, MTMR6, ZBTB6, ACER2
